microRNA set: Pde7b
Species: Mus musculus
Database: miEAA, miRTarBase mature

microRNAs (3):
mmu-miR-340-5p, mmu-miR-149-5p, mmu-miR-19b-3p
